Ca2+ Reabsorption Dysregulation in Urolithiasis
Homo sapiens, Enrichr library Elsevier Pathway Collection

Set type: genes taking part in a curated pathway
Resource: http://www.transgene.ru/disease-pathways/

Genes (11):
ATP2B1, CALB1, GNAQ, GNAS, PTH, PTH1R, S100G, SLC8A1, TRPV5, TRPV6, VDR
